microRNA set: sucrose:proton symporter activity (GO:0008506)
Species: Homo sapiens
Database: miEAA, GO Annotations indirect mature

microRNAs (33):
hsa-miR-203a-3p hsa-miR-5691 hsa-miR-545-3p hsa-miR-6765-5p hsa-miR-335-5p hsa-miR-6502-5p hsa-miR-1304-5p hsa-miR-1301-5p hsa-miR-4677-5p hsa-miR-2116-5p hsa-miR-126-3p hsa-miR-4635 hsa-miR-138-5p hsa-miR-526b-5p hsa-miR-126-5p hsa-miR-5011-5p hsa-miR-1277-5p hsa-miR-548l hsa-miR-3616-5p hsa-miR-573 hsa-miR-548p hsa-miR-218-5p hsa-miR-1827 hsa-miR-190a-3p hsa-miR-22-5p
hsa-miR-6805-3p hsa-miR-548n hsa-miR-1264 hsa-miR-548x-5p hsa-miR-548aj-5p hsa-miR-548f-5p hsa-miR-32-5p hsa-miR-548g-5p
